Organism: Rattus norvegicus
Source: Gene Ontology annotations
Aspect: biological process
Evidence codes: IDA direct assay; ISS sequence or structural similarity

Genes annotated directly (5):
- Chm (CHM Rab escort protein): involved in, IDA PMID:15186776; ISS
- Fnta (farnesyltransferase, CAAX box, subunit alpha): involved in, ISS
- Pggt1b (protein geranylgeranyltransferase type I subunit beta): involved in, IDA PMID:14609943; ISS
- Rabggta (Rab geranylgeranyltransferase subunit alpha): involved in, IDA PMID:18756270
- Rabggtb (Rab geranylgeranyltransferase subunit beta): involved in, IDA PMID:18756270

GO term: protein geranylgeranylation
The covalent attachment of a geranylgeranyl group to a protein.
Identifier: GO:0018344
Synonyms: protein amino acid geranylgeranylation
Parent terms: is a protein prenylation
